RIOK1 (RIO kinase 1)
Homo sapiens, KEA3, BioGRID 2021 library

Content: binding partners from BioGRID

Interacting proteins (489):
AATF, ABCF1, ABT1, ACAA2, ACLY, ACTB, ACTG1, ACTR1A, ACTR1B, AGO2, AIMP1, AP1M1, AP2M1, APP, ARCN1, ASF1B, ATP5F1A, AURKA, BAG1, BCAR1, BRIX1, BUB3, BYSL, C1orf35, C1QBP,
CAD, CAND1, CBR1, CBR3, CCDC86, CCT2, CCT3, CCT4, CCT7, CCT8, CDC5L, CDC73, CHD3, CIC, CIRBP, CLNS1A, CLTC, CMTR1, CPS1, CPSF7, CRBN, CSDE1, CSE1L, CSNK2A1, DAP3,
DARS1, DCAF13, DDX1, DDX17, DDX21, DDX27, DDX28, DDX3X, DDX3Y, DDX49, DDX5, DDX50, DDX54, DDX55, DDX56, DHX15, DHX30, DHX36, DHX57, DHX9, DIMT1, DKC1, DNAJA1, DNAJC9, DOK2,
DRG1, DYNC1H1, DYNLT1, EBNA1BP2, EEF1A1, EEIG2, EFTUD2, EGFR, EGLN3, EIF2B4, EIF2S1, EIF2S2, EIF2S3, EIF3A, EIF3E, EIF3L, EIF4A1, EIF4A3, ELAVL1, ELK4, EMC2, ENO1, EPRS1, ERI1, ESF1,
ESRP2, EXOSC10, FAM111B, FAM177A1, FARP2, FASN, FBL, FBXO6, FBXW7, FLNA, FTSJ3, G3BP1, G3BP2, GAN, GAPDH, GAR1, GCN1, GNL2, GNL3, GRSF1, GRWD1, GSTM3, GTF2I, GTPBP4, H1-0,
H1-10, H1-2, H1-3, H1-4, H1-5, H2AZ1, H2AZ2, H2BC10, H2BC11, H2BC12, H2BC13, H2BC14, H2BC15, H2BC17, H2BC18, H2BC21, H2BC3, H2BC4, H2BC5, H2BC6, H2BC7, H2BC8, H2BC9, H3-3A, H3-3B,
H3-4, H3C1, H3C10, H3C11, H3C12, H3C13, H3C14, H3C15, H3C2, H3C3, H3C4, H3C6, H3C7, H3C8, H4C1, H4C11, H4C12, H4C13, H4C14, H4C15, H4C16, H4C2, H4C3, H4C4, H4C5,
H4C6, H4C8, H4C9, HDAC1, HNRNPA0, HNRNPA1, HNRNPA2B1, HNRNPA3, HNRNPAB, HNRNPD, HNRNPDL, HNRNPF, HNRNPH1, HNRNPH2, HNRNPH3, HNRNPK, HNRNPM, HNRNPR, HNRNPU, HNRNPUL1, HNRNPUL2, HSP90AA1, HSP90AB1, HSPA1A, HSPA1B,
HSPA1L, HSPA5, HSPA6, HSPA9, HSPD1, HULC, IARS1, IFIT1, IFIT2, IFIT3, IFIT5, IGF2BP1, IGF2BP3, ILF2, ILF3, IMP4, IPO7, IQGAP1, KDM1A, KIF11, KIF14, KPNA2, KPNB1, KRR1, KRT1,
LACTB, LARS1, LDHA, LDHB, LOC102724334, LOC102724594, LSM2, LSM6, LTA4H, LUC7L, LUC7L2, LUC7L3, LYAR, MACROH2A1, MAGOH, MARS1, MCM3, MCM6, MED20, MED23, MED4, METTL18, MRPL1, MRPL11, MRPL19,
MRPL22, MRPL3, MRPL38, MRPL54, MRPS5, MRPS7, MRPS9, MSH6, MSI2, MTREX, MUS81, MYH9, NAMPT, NAT10, NEK4, NGDN, NIFK, NONO, NOP16, NR2C2, NSUN2, NTAQ1, NTRK1, NUCLEOLIN, PABPC1,
PABPC4, PAK1, PAN2, PAXBP1, PCBP1, PDHA1, PEBP1, PES1, PFKP, PHAX, PHGDH, PKM, PLEKHA4, PLPPR1, POC1A, POLD1, POLR1C, POLR3B, POP1, PPAN, PPAN-P2RY11, PPP2CA, PPP2CB, PPP2R1A, PRDX1,
PRKDC, PRMT5, PRPF19, PRPF3, PRPF4, PRPF6, PRPF8, PSMC1, PSMD3, PTBP1, PTCD1, PTEN, PUM1, PURA, PURB, QARS, RAB35, RACK1, RARS1, RASA1, RBBP7, RBFOX1, RBFOX2, RBM19, RBM26,
RBM39, RBM4, RBMX, RC3H1, RCC2, RECQL4, REPIN1, REXO4, RNF31, RPL10, RPL10A, RPL10L, RPL11, RPL12, RPL13, RPL13A, RPL14, RPL15, RPL17, RPL18, RPL18A, RPL19, RPL21, RPL22, RPL23,
RPL23A, RPL24, RPL26, RPL26L1, RPL27A, RPL28, RPL29, RPL3, RPL30, RPL31, RPL32, RPL35, RPL36, RPL36A, RPL36AL, RPL38, RPL4, RPL5, RPL6, RPL7, RPL7A, RPL7L1, RPL8, RPLP0, RPLP2,
RPP30, RPP40, RPS10, RPS11, RPS13, RPS14, RPS15, RPS15A, RPS16, RPS17, RPS18, RPS19, RPS2, RPS20, RPS23, RPS25, RPS27A, RPS3, RPS3A, RPS4X, RPS5, RPS6, RPS7, RPS8, RPS9,
RPSA, RRP1, RRP15, RSL1D1, RTCA, RTCB, RTRAF, RUVBL1, RUVBL2, SART3, SDAD1, SERBP1, SETD7, SF3B1, SF3B2, SF3B3, SF3B4, SFPQ, SHMT2, SIRT2, SMARCA5, SMC3, SMC4, SMU1, SMURF1,
SNAI1, SNRNP200, SNRNP70, SNRPA, SNRPA1, SNRPB, SNRPB2, SNRPD2, SNRPE, SNRPN, SNURF, SNW1, SPTAN1, SRP14, SRSF1, SRSF2, SRSF3, SRSF4, SRSF5, SRSF6, SRSF7, SRSF9, SSB, STAU1, STAU2,
STRAP, SUCLG2, SUMO2, SUPT16H, SURF6, SYNCRIP, TCP1, TFB1M, TFIP11, TINAGL1, TNFAIP3, TOE1, TRA2B, TRIM25, TRIM56, TRIP13, TSLIG3B, TUBA1A, TUBA4A, TUBB4B, TUFM, U2AF1, UBE2A, UBE2M, UBL4A,
UBQLN2, UPF1, VIRMA, WDR77, XPO1, XPOT, XRN1, YBX1, YBX3, YWHAB, ZC3HAV1, ZCCHC8, ZGPAT, ZNFX1
